Disease: retinitis pigmentosa 47
Species: Danio rerio
Database: Alliance of Genome Resources disease annotations
Description: A retinitis pigmentosa that has material basis in mutation in the SAG gene on chromosome 2q37.
Identifier: DOID:0110369
Synonyms: RP47
Parent terms: is a retinitis pigmentosa
Evidence codes: IEA electronic annotation

Associated genes (2):
- saga (S-antigen; retina and pineal gland (arrestin) a): implicated via orthology, IEA based on SAG (Hsa)
- sagb (S-antigen; retina and pineal gland (arrestin) b): implicated via orthology, IEA based on SAG (Hsa)
